# RNA 7-methylguanosine cap binding

Organism: Homo sapiens
Source: Harmonizome dataset GO Molecular Function Annotations 2025
Set type: molecular function
Association: gene-molecular function associations from curated gene annotations
Measurement: association by literature curation

Interacting selectively and non-covalently with the 7-methylguanosine group added cotranscriptionally to the 5' end of RNA molecules transcribed by polymerase II. (Gene Ontology, GO_0000340)

Genes (13):
- EIF4E3 (eukaryotic translation initiation factor 4E family member 3)
- GEMIN5 (gem nuclear organelle associated protein 5)
- EIF4E2 (eukaryotic translation initiation factor 4E family member 2)
- CYFIP2 (cytoplasmic FMR1 interacting protein 2)
- DCPS (decapping enzyme, scavenger)
- CYFIP1 (cytoplasmic FMR1 interacting protein 1)
- LARP1 (La ribonucleoprotein 1, translational regulator)
- EIF4E (eukaryotic translation initiation factor 4E)
- NCBP3 (nuclear cap binding subunit 3)
- NCBP1 (nuclear cap binding protein subunit 1)
- AGO2 (argonaute RISC catalytic component 2)
- EIF4E1B (eukaryotic translation initiation factor 4E family member 1B)
- NCBP2 (nuclear cap binding protein subunit 2)

Link: http://amigo.geneontology.org/amigo/term/GO:0000340
